Organism: Nakaseomyces glabratus CBS 138
Source: Gene Ontology annotations
Aspect: biological process
Evidence codes: IEA electronic annotation

Genes annotated directly (2):
- CAGL0E01969g: acts upstream of or within, IEA
- CAGL0I04312g: acts upstream of or within, IEA

GO term: manganese ion transmembrane transport
A process in which a manganese ion is transported from one side of a membrane to the other by means of some agent such as a transporter or pore.
Identifier: GO:0071421
Synonyms: manganese ion membrane transport; transmembrane manganese transport
Parent terms: is a manganese ion transport; is a monoatomic cation transmembrane transport
